Relations of Homo sapiens ZBTB17 in curated interaction databases, through Pathway Commons

ZBTB17 interacts with AFG1L (BIND) [PMID 15856024, 16142238]; AKAP12 (BIND) [PMID 15856024, 16142238]; ALDH8A1 (BIND) [PMID 15856024, 16142238]; APBB2 (IntAct) [PMID 32814053]; APOA1 (BIND) [PMID 15856024]; ATM (BIND) [PMID 15856024]; BACH2 (BioGRID) [PMID 33961781]; BCL2 (BIND) [PMID 15856024]; BCL6 (BIND/BioGRID) [PMID 16142238, 21804610]; BIRC2 (BIND) [PMID 15856024]; BIRC3 (BIND) [PMID 15856024]; BRD2 (BIND) [PMID 15856024, 16142238]; CAGE1 (BIND) [PMID 15856024, 16142238]; CCN2 (BIND) [PMID 15856024, 16142238]; CCND1 (BIND) [PMID 15856024]; CD82 (BIND) [PMID 15856024]; CDH3 (BIND) [PMID 16142238]; CDKN1A (BIND) [PMID 15856024, 16142238]; CDKN2A (BioGRID) [PMID 19901969]; CDKN2B (HPRD) [PMID 11283613]; CGAS (BIND) [PMID 15856024, 16142238]; CHMP1B (BIND) [PMID 15856024]; CIC (BioGRID) [PMID 29844126]; CITED2 (BIND) [PMID 15856024, 16142238]; CLU (BIND) [PMID 15856024].
ZBTB17 interacts with CNGB3 (BIND) [PMID 15856024]; CNR1 (BIND) [PMID 15856024, 16142238]; CREBBP (HPRD) [PMID 15752756]; CSTF3 (BIND) [PMID 15856024]; CTSD (BIND) [PMID 15856024]; CUL3 (BioGRID) [PMID 35563538]; DACT1 (BioGRID) [PMID 25558878]; DDB2 (BIND) [PMID 15856024]; DIS3 (BIND/IntAct/BioGRID/HPRD) [PMID 15231747]; DLG2 (BIND) [PMID 15856024]; DNMT3A (BIND/BioGRID/HPRD) [PMID 15616584, 19786833]; DVL2 (BioGRID) [PMID 25558878]; E2F6 (BioGRID) [PMID 23082233]; EBAG9 (BIND) [PMID 15856024]; EEF1A1 (BIND) [PMID 15856024, 16142238]; EHD1 (BIND) [PMID 15856024]; EMILIN2 (BIND) [PMID 15856024]; ENPP2 (BIND) [PMID 15856024]; EP300 (IntAct/BioGRID/HPRD) [PMID 11283613, 12244100, 12840021]; ESR1 (DIP/BioGRID/HPRD) [PMID 11117529, 21811581]; ESR2 (DIP/HPRD) [PMID 11117529]; EXT1 (BIND) [PMID 15856024]; EZR (BIND) [PMID 15856024, 16142238]; FGF4 (BIND) [PMID 15856024]; FGFR1 (BIND) [PMID 15856024].
ZBTB17 interacts with FLI1 (BIND) [PMID 15856024]; FLRT1 (BIND) [PMID 15856024]; FOSL1 (BIND) [PMID 15856024]; FOXO3 (BIND) [PMID 15856024, 16142238]; FOXP4 (BIND) [PMID 15856024, 16142238]; GAL (BIND) [PMID 15856024]; GFI1 (IntAct/DIP/BioGRID) [PMID 19164764]; GJA1 (BIND) [PMID 15856024, 16142238]; GNRH2 (BioGRID) [PMID 11068878]; GNRHR (BioGRID) [PMID 11068878]; GSTP1 (BIND) [PMID 15856024]; GTF2E2 (BIND) [PMID 15856024]; GTF2H1 (BIND) [PMID 15856024]; GTF2I (HPRD) [PMID 12193603]; H2AC6 (BIND) [PMID 15856024, 16142238]; H2BC11 (BIND) [PMID 15856024, 16142238]; H2BC13 (BIND) [PMID 15856024, 16142238]; H4C1 (BioGRID) [PMID 30804502]; H4C11 (BioGRID) [PMID 30804502]; H4C12 (BioGRID) [PMID 30804502]; H4C13 (BioGRID) [PMID 30804502]; H4C14 (BioGRID) [PMID 30804502]; H4C15 (BioGRID) [PMID 30804502]; H4C16 (BioGRID) [PMID 30804502]; H4C2 (BioGRID) [PMID 30804502].
ZBTB17 interacts with H4C3 (BioGRID) [PMID 30804502]; H4C4 (BioGRID) [PMID 30804502]; H4C5 (BioGRID) [PMID 30804502]; H4C6 (BioGRID) [PMID 30804502]; H4C8 (BioGRID) [PMID 30804502]; H4C9 (BioGRID) [PMID 30804502]; HBB (BIND) [PMID 15856024]; HBE1 (BIND) [PMID 15856024]; HCFC1 (IntAct/BioGRID/HPRD) [PMID 12244100]; HERPUD1 (BIND) [PMID 15856024]; HEY1 (BIND) [PMID 15856024]; HK2 (BIND/HPRD) [PMID 11068878]; HK3 (BIND/HPRD) [PMID 11068878]; HLA-A (BIND) [PMID 15856024, 16142238]; HSP90AA1 (BioGRID) [PMID 22939624]; HSP90AB1 (IntAct) [PMID 22939624]; HSPB1 (IntAct/BioGRID) [PMID 25277244]; HUWE1 (BioGRID) [PMID 16269333, 26212014]; IGF2 (BIND) [PMID 15856024]; IGF2-AS (BIND) [PMID 15856024]; IRF8 (BioGRID/HPRD) [PMID 12904288]; ITGB5 (BioGRID/HPRD) [PMID 12356872]; ITPR3 (BIND) [PMID 15856024, 16142238]; KLF5 (BioGRID) [PMID 19419955]; LAMA3 (BIND) [PMID 15856024].
ZBTB17 interacts with LAMA4 (BIND) [PMID 15856024, 16142238]; LMO1 (BIND) [PMID 15856024]; MAGEA4 (IntAct/BioGRID) [PMID 14739298]; MAP3K7 (BIND) [PMID 15856024, 16142238]; MAX (BioGRID) [PMID 11283613]; MDFI (BIND) [PMID 15856024, 16142238]; ME1 (BIND) [PMID 15856024, 16142238]; MEN1 (BIND) [PMID 15856024]; MMP1 (BIND) [PMID 15856024]; MRPL23 (BIND) [PMID 15856024]; MSX2 (HPRD) [PMID 9256341]; MTO1 (BIND) [PMID 15856024, 16142238]; MTUS1 (BIND) [PMID 15856024]; MYC (BIND/IntAct/BioGRID/HPRD) [PMID 9312026, 11283613, 15856024, 16352593, 17418410, 18923429 and 5 more]; MYCN (IntAct/BioGRID) [PMID 21123453, 21908575, 26766587]; NCAM1 (BIND) [PMID 15856024]; NDC80 (BIND) [PMID 15856024]; NOTCH2 (BioGRID) [PMID 33961781]; NUP98 (BIND) [PMID 15856024]; OSTM1 (BIND) [PMID 15856024, 16142238]; PBK (BIND) [PMID 15856024]; PC (BIND) [PMID 15856024]; PDE10A (BIND) [PMID 15856024, 16142238]; PENK (BIND) [PMID 15856024]; PGR (DIP/HPRD) [PMID 11117529].
ZBTB17 interacts with PLEKHB1 (BIND) [PMID 15856024]; PMAIP1 (BIND) [PMID 15856024]; PRCP (BIND) [PMID 15856024]; PRICKLE4 (BIND) [PMID 15856024, 16142238]; PSCA (BIND) [PMID 15856024]; PSMG2 (BIND) [PMID 15856024]; PVT1 (BIND) [PMID 15856024]; PYGM (BIND) [PMID 15856024]; RASGRP2 (BIND) [PMID 15856024]; RBL1 (BIND) [PMID 15856024]; RELA (BIND) [PMID 15856024]; RIOK1 (BIND) [PMID 15856024, 16142238]; RIOK3 (BIND) [PMID 15856024]; RIT2 (BIND) [PMID 15856024]; RLIM (BioGRID) [PMID 29137325]; RNGTT (BIND) [PMID 15856024, 16142238]; RPL39 (BIND) [PMID 15856024, 16142238]; RRM1 (BIND) [PMID 15856024]; RRM2B (BIND) [PMID 15856024]; SCARA5 (BIND) [PMID 15856024]; SCRIB (IntAct) [PMID 23853584]; SEC63 (BIND) [PMID 15856024, 16142238]; SERPINB5 (BIND) [PMID 15856024]; SERPINB8 (BIND) [PMID 15856024]; SF1 (BIND) [PMID 15856024].
ZBTB17 interacts with SGK1 (BIND) [PMID 15856024, 16142238]; SLC1A2 (BIND) [PMID 15856024]; SLC3A2 (BIND) [PMID 15856024]; SLC6A5 (BIND) [PMID 15856024]; SNX3 (BIND) [PMID 15856024, 16142238]; SPI1 (BIND) [PMID 15856024]; STAR (BIND) [PMID 15856024]; SYT8 (BIND) [PMID 15856024]; TAF1 (BIND) [PMID 12808131]; TCN1 (BIND) [PMID 15856024]; TFEB (BIND) [PMID 15856024, 16142238]; TMEM41B (BIND) [PMID 15856024]; TMPRSS11A (BioGRID/HPRD) [PMID 15095404]; TNF (BIND) [PMID 15856024, 16142238]; TNFAIP3 (BIND) [PMID 15856024, 16142238]; TNFRSF10B (BIND) [PMID 15856024]; TOPBP1 (IntAct/BioGRID/HPRD) [PMID 12408820, 17006541, 18923429]; TP53 (BioGRID) [PMID 19901969, 21804610]; TP53INP1 (BIND) [PMID 15856024]; TRERF1 (BIND) [PMID 15856024, 16142238]; TRIM25 (IntAct) [PMID 23853584]; TRIM5 (BIND) [PMID 15856024]; TRIM55 (BIND/IntAct/BioGRID) [PMID 15856024, 31391242]; TRIM6 (BIND) [PMID 15856024]; TRIM63 (IntAct/BioGRID) [PMID 31391242].
ZBTB17 interacts with TSPAN32 (BIND) [PMID 15856024]; UBE2H (IntAct) [PMID 19549727]; ULBP3 (BIND) [PMID 15856024, 16142238]; UVRAG (BIND) [PMID 15856024]; VHL (BioGRID) [PMID 35205757]; WEE1 (BIND) [PMID 15856024]; WRNIP1 (BIND) [PMID 15856024, 16142238]; YWHAH (IntAct) [PMID 15580267]; YWHAQ (BioGRID) [PMID 19786833]; ZBTB4 (BioGRID) [PMID 18451802]; ZBTB49 (BioGRID) [PMID 25245946]; ZBTB7C (BioGRID) [PMID 21804610]; ZBTB8A (IntAct/BioGRID) [PMID 32296183]; ZFAT (BIND) [PMID 15856024]; ZPR1 (BIND) [PMID 15856024].
ZBTB17 is in a complex with BCL6 (CORUM) [PMID 16142238]; DNMT3A (CORUM) [PMID 15616584]; MYC (CORUM) [PMID 15616584].